Organism: Homo sapiens
Source: Enrichr library Rare Diseases AutoRIF ARCHS4 Predictions
Set type: genes associated with a disease
Resource: https://amp.pharm.mssm.edu/geneshot/

Genes (200):
KLC1, TCEAL5, RTN1, IFT22, BLCAP, DYNC1I2, SCOC, TMSB15A, SANBR, SVOP, PCSK1N, PHPT1, LNPK, DCLK1, FAXC, MYEF2, BMERB1, SCG3, SYT11, MAP1B, YWHAQ, CAMTA1, OAZ2, MYT1, CDH2,
RUFY3, STMN1, APBB1, PKIA, ACTL6B, IL17RD, DPYSL2, KIF21A, SRP14, SERINC1, SCG5, TAGLN3, TUBB2B, BEX3, CELF3, MSANTD3-TMEFF1, ZNF462, GAP43, PNMA2, BEX2, TRO, NCAM1, ABI2, SRGAP3, SLC17A6,
NRCAM, FSD1L, COX7A2, TMEM35A, FBXL2, RCN2, NOVA1, NMNAT2, GNG2, ATP6V1G1, MAP2, CADPS, BSCL2, PTBP2, TCEAL2, DPYSL5, C17orf75, CRMP1, GNG3, ATCAY, SLC30A8, CHD7, KLHDC8A, SRP9, TMEM169,
PCDHA10, NREP, GDAP1, PAK3, FEZ1, BEX4, TCEAL8, TUSC3, CCDC184, BEX1, GABARAPL2, CADM1, TUBB3, ISLR2, HACD3, BRD3, KIF3A, TSPAN3, APLP1, STMN2, SERF1A, WSB1, SKP1, ELAVL4, FBXO16,
PJA2, C14orf132, NBDY, NSG1, PCDHB2, CXXC4, DPYSL4, GPRASP3, FNBP1L, UBE2E3, FZD3, MAGED4B, TMSB15B, RAB3B, FAM229B, FXYD6, MORN4, ZC2HC1A, ZNF738, TUBB2A, SVBP, CSRNP3, RFX3, STMN4, DDX25,
RO60, JAKMIP2, CTNNA2, GDAP1L1, UBE2V2, GET1, PPP2R2B, TUBA1A, PCBP4, DYNLT1, MRPL42, TTC3, SGCB, INA, PNMA8A, STOX2, ENO2, CNTNAP2, UCHL1, RPAIN, IMMP1L, SPAG16, MSMO1, C18orf32, ARMCX3,
PAM, TMEM14A, PNMA1, GSTA4, SUMO2, JPT1, GABRB3, DNER, ZFHX4, DDAH2, TSPAN7, SEPTIN3, PTPRN2, CXADR, EIF1B, MAGED2, RP11-5A11.1, USP11, WNK3, PFN2, ST8SIA2, DYNLT2B, FAM241B, H3-3A, MAP6,
ARMCX4, HMGN3, MAGED1, TSPYL1, ATAT1, ARMCX1, HDAC2, MLLT11, MAGEH1, ZNF423, CACFD1, GNG4, MAPK10, MOB4, TCEAL7, PPP1R9A, PRDX2, DNAJC18, MAGI2, AMPH, ARL3, TERF2IP, CD200, ATL1, MORF4L1

Gene list: Mental retardation dysmorphism hypogonadism diabetes
